A3KAW
Homo sapiens, Harmonizome dataset CCLE Cell Line Gene CNV Profiles

Set type: cell line
Association: gene-cell line associations by copy number variation of gene across cell lines
Measurement: copy number variation by microarray

High copy number (195):
RPL21P28, BCAR1, SLC6A10P, CELA3A, RPS14, LDLRAD4, CBFA2T3, TBATA, MIR4745, CFD, ELANE, AZU1, PRTN3, TMEM259, GRIN3B, WDR18, MIR3187, PTBP1, PLPPR3, CNN2, KISS1R, R3HDM4, PHF8, ABCA7, ARID3A,
MED16, LOC100507391, ATG4C, PIR, PIR-FIGF, LOC390705, SNX29P1, WASF2, SPIN2A, IGLL5, ADAMTS14, TOX2, SSX3, HACD3, BRCA1, CFAP20DC, IRF4, NRG1, TNK2, SLMAP, FLNB, QTGAL, KCTD6, ACOX2, METRNL,
PDHB, ABHD6, DNASE1L3, RPP14, SYF2, FAM107A, RARB, MIA3, AIDA, BROX, FAM177B, FAM3D, PXK, ESPNP, FCGR3A, UHRF1, CPE, DUSP22, KDM4B, KRT85, VPS45, LOC339529, EXOC2, RSRP1, FEZF2,
PTPRG-AS1, HSPA7, APOD, KCNH6, CYB561, ACE, CEP15, FCGR2C, FCGR3B, YWHAEP7, LINC00698, DCAF7, MELTF-AS1, SENP5, CEP19, PAK2, PIGX, TFRC, PPP1R2, RFPL4A, MELTF, NRROS, IMMP2L, NCBP2AS2, NCBP2,
PIGZ, TGIF2LX, FHIP1A, LOC100505474, TANC2, SCN10A, SELENBP1, AKT3, SCN5A, SNTN, THOC7, C3orf49, SYNPR, ATXN7, PRICKLE2-AS3, SHCBP1, SYNPR-AS1, PSMD6-AS2, FCGR2B, MAGI1, NETO2, ADAMTS9, PRICKLE2-AS2, PRICKLE2-AS1, LINC00994,
PSMD6, H1-4, DNAJA2, H2BC5, SFTPA2, FYTTD1, GON4L, PRICKLE2, ORC6, MYLK3, VPS35, SDHAP1, HDIP1, GPT2, LRCH3, FAM47C, ZDHHC18, PIGV, EGOT, SFN, ADAMTS9-AS2, LINC01281, MIR922, LINC00273, XK,
CYBB, DYNLT3, USP38, ARID1A, ITFG1, SUMF1, SLC9A1, GPN2, GPATCH3, RUBCN, RPL35A, SRPX, OTC, RUNX3, RPA2, FAM47A, SNORD96A, SNORD95, RACK1, TRIM41, MIR4638, GRID1, NR0B2, DUSP21, MAOB,
ITPR1, GPR82, PPP1R2C, MAOA, GPR34, MIR1976, MAGEB16, RPS6KA1, TMEM47, LMLN, HTR1D, RPGR, CLIC4, H2AP, LCOR, FAM76A, MST1L, STX12, SCARNA1, PPP1R8

Low copy number (792):
LAMP2, TMEM212, MAGEC3, FNDC3B, PLD1, CARD18, ZNF384, SPANXD, SMIM7, CARD17P, NCK1, IL20RB, LINC00221, SRPRB, C3orf36, CDV3, TF, BASP1-AS1, RYK, AMOTL2, MIR4788, ANAPC13, KY, CEP63, FLRT1,
BFSP2, KIAA1549, KLHL31, MACROD1, FAM30A, FASTKD3, MTRR, LINC01018, UBE2QL1, MED10, CFAP90, MAGEC1, LOC401177, IREB2, LSP1P3, ZNF622, SPANXN1, FAM133A, OTOS, VCX, DIP2B, BASP1, MSL2, AGPAT3, ZNF274,
ZSCAN1, LOC100128398, C19orf18, ZNF8, SNHG18, SNORD123, TAS2R1, MARCHF6, CCT5, CMBL, ANKRD33B, PURPL, SLC35G2, LRRC17, LOC340107, FBXL13, SRD5A1, TENT4A, LINC02145, FKBP2, FERMT3, VEGFB, NUDT22, TRPT1, DNAJC4,
LOC100288842, PSMD5, STIP1, IRX1, MIR4278, PSG9, MIR4636, MIR4458, LOC442132, TMEM64, LINC01020, PPP2R3A, EPC2, ZNF329, ZSCAN18, ZNF135, ZNF606, ZNF544, ROPN1L, PRDM9, CDH9, PMCHL1, LOC440173, LOC100507377, SLC6A3,
MIR4457, CLPTM1L, SLC6A18, SLC6A19, SPANXA2-OT1, PHF19, CUTALP, ATPSCKMT, MIR4635, NSUN2, FBXW2, SLC12A7, LINC01019, IRX2-DT, MRPL36, MIR4277, C5, ELK2AP, MIR1252, OTULINL, MIR4637, LOC100130744, ANKH, IRX2, LOC645949,
GSTO2, TOPBP1, NDUFS6, SLCO2A1, LOC100506688, NKD2, DAP, CEP104, H2AC16, H1-5, H4C13, H3C11, H2BC14, H2AC14, H2AC13, LOC100131289, H2BC13, H3C10, H4C11, H2AC15, H2BC15, H4C12, IRX4, SDHAP3, TRAF1,
GUSBP1, MTFR1, PDE7A, DMBT1, DPYSL5, LINC00226, TEX10, ICE1, LOC729911, OTULIN, SLC9A3-OT1, MIR4456, EXOC3-AS1, EXOC3, SLC9A3, UCHL5, MIR4458HG, SP100, RO60, GLRX2, FHIT, LOC728613, TRAM1, LRRC14B, ZNF536,
SORCS3, AFF3, DNAH5, SGK2, TERT, PDCD6, AHRR, LPCAT1, PLEKHG4B, APOBEC3B, ERP44, LINC00351, STS, IFNA8, IFNA1, LACTB2, LOC286190, PAWR, MIR31, ADAMTS16, LINGO2, HPCAL1, IFNE, CLRN3, MEF2C,
INVS, BRD9, TUBGCP2, ZNF511, SPRN, FUOM, CALY, ECHS1, MIR3944, PRAP1, BMPR2, FOXI2, SLC25A40, DBF4, FAM193A, STAG1, CTAGE7P, MIR4297, GLRX3, MIR4800, HAUS3, MXD4, MKI67, LOC285692, DHCR24,
SDHA, CCDC127, CDH10, LINC01168, FIP1L1, NKX6-2, SCART1, LINC02870, PWWP2B, ADAM8, FAM74A4, LOC729506, LINC01164, BNIP3, PPP2R2D, PSG4, C10orf143, EBF3, POLN, DIO2-AS1, TCF3, ABCB1, RAB6B, MIR378C, HERC2P9,
TSR1, SRR, SNORD91B, SNORD91A, MNT, PTBP3, LOC284344, LRRC27, ADGRA1, ELP4, RUNDC3B, CEP72, APOBEC3A_B, METTL16, PNPLA4, XKR9, PTPRE, CDH12, LOC646862, ZNF584, ZNF324B, MIR4754, ZNF497, A1BG, A1BG-AS1,
ZNF446, SLC27A5, ZNF837, ZSCAN22, SYT1, FMR1, FMR1-AS1, MIR583, LINC01554, GLRX, RFESD, GPR150, ARSK, RHOBTB3, SPATA9, ERAP1, LIX1, LNPEP, SKIC3, RIOK2, LOC100133050, RGMB, RGMB-AS1, LOC100289230, ZNF324,
KNDC1, UTF1, VENTX, MIR202, PRKG1, DPYSL4, RPS5, PLCB4, IDS, MAGEA8, PAOX, CETN3, LOC150935, FMR1NB, PCSK1, ERAP2, TRIO, CHD1, FAM174A, ADCY2, FRYL, FAM81B, SGSM2, MYO10, TTTY11,
EOLA1-DT, EOLA1, HMGB3, MTM1, MTMR1, MIR2114, EOLA2-DT, MGMT, SLCO4C1, POLR3G, MBLAC2, MIR2277, NR2F1, CDH18, FAM185A, CAST, SLITRK4, SMG6, ITGA1, ZBTB45, EOLA2, SLCO6A1, ARRDC3-AS1, ARRDC3, LYSMD3,
SEMA5A, PRR21, OR6B2, OR6B3, ALG9, PPP2R1B, ZFYVE28, FGF13, CEP128, SNORD61, COPS9, TMEM185A, MAGEA11, CD99L2, NR2F1-AS1, RETREG1, MIR509-3, MIR509-2, MIR509-1, MIR510, MIR890, MIR888, MIR891A, MIR891B, MIR508,
MIR507, MIR506, MIR514B, MIR548I4, MIR4786, SLITRK2, RIPPLY1, SIK2, ARHGEF6, HTATSF1, CD40LG, MIR934, BRS3, ADGRG4, MAP7D3, FHL1, MAGEC2, SPANXN4, UBE2NL, NDUFA10, TCEAL6, BEX5, GPRASP2, NXF4, ZNF449,
SMIM10L2A, INTS6L, PFKFB3, GPR101, RBMX, JAKMIP3, STK32C, MIR892A, MIR892B, FRG2B, TBC1D8B, RADX, LINC00892, SLC9A6, MMGT1, LOC642846, TCEAL3, TCEAL1, TCEAL4, RAB40AL, GPRASP1, GPRASP3, ARMCX5-GPRASP2, TMSB15A, ARMCX5,
LINC00630, ZMAT1, ARMCX1, NOX1, CSTF2, TIMM8A, RPL36A-HNRNPH2, XKRX, ARMCX4, TAF7L, GLA, HNRNPH2, BTK, RPL36A, ETDB, KMT2C, POU5F2, SRPX2, ZIC3, SCFD2, HACE1, RBMY1A3P, PSMD10, COL4A5, PRPS1,
DNAAF6, RBM41, MORC4, MIR514A3, MIR514A2, PWWP3B, CLDN2, RNF128, LINC01012, CT45A6, SPANXN3, ADAM6, TMEM31, BEX3, RAB40A, TCEAL5, BEX2, TCEAL7, TCEAL9, TCEAL8, BEX4, TCEAL2, ARMCX2, ZDHHC9, ESX1,
INPP5A, CENPI, TMEM35A, TRMT2B, RAB33A, EPHB1, MECP2, ZNF75D, SMIM10L2B, CT55, SYTL4, TNMD, TSPAN6, IL13RA2, LUZP4, MIR1912, MIR764, MIR448, MIR1911, MIR1298, MIR1264, SNORA35, RBMY3AP, TRIM28, TEX13B,
IRS4, VSIG1, TSC22D3, TRPC5OS, LOC284009, MIR504, FGF13-AS1, SPANXB1, VGLL1, SAGE1, SLF1, MORF4L2-AS1, MORF4L2, BEX1, TMSB15B, UTP14A, SASH3, XPNPEP2, ARMCX3, ARMCX6, RBMX2, GPR119, SLC25A14, AIFM1, ZNF280C,
MIR92A2, MIR18B, MIR363, MIR19B2, MIR106A, MIR20B, CCDC160, PHF6, MIR503, MIR450A2, MIR503HG, MIR542, MIR424, MIR450A1, MIR450B, LINC00629, PLAC1, RTL8A, RTL8C, SMIM10, L1CAM, RTL8B, IRAK1, MIR718, MIR3202-1,
MIR3202-2, PCDH19, ENOX2, SNORD50A, SNORD50B, SNHG5, OR13H1, USP26, TFDP3, GPC4, CTBP2, CHMP2A, UBE2M, SYNCRIP, COL4A6, ALG13, LDOC1, SPANXC, MIR767, MIR105-1, MIR105-2, KCNE5, NXT2, SPANXN2, SNX14,
PLP1, NXF5, BCORL1, APLN, FAM199X, ZCCHC18, LOC286437, SLC25A53, H2BW2, DRP2, CLIC2, RAB39B, HPRT1, CMC4, MTCP1, FUNDC2, BRCC3, PABIR3, MOSPD1, PLXNA3, GDI1, LAGE3, FAM50A, ATP6AP1, SLC10A3,
TAFAZZIN, DNASE1L1, PABIR2, RPL10, SNORA70, TMEM187, KLRC2, ARHGAP36, IGSF1, HS6ST2-AS1, MIR4329, GUCY2F, ATG4A, SERTM2, NUP62CL, CAPN6, CARD16, CFAP46, BGN, ZNF275, MAGEA1, CDR1, SOX3, LINC00632, GABRQ,
TRIP13, HERC2, TCERG1L, GLRA4, RAB9B, AGTR2, SLC6A14, ARL13A, CT83, ELF4, ADGRV1, CTAG2, RENBP, NAA10, PDZD4, ARHGAP4, HCFC1, AVPR2, SSR4, PLS3, RBMXL3, RAP2C, STK26, TTTY18, TTTY19,
AMOT, RTL9, CRIPTO3, DCX, TRPC5, CASP1, MIR514A1, IL1RAPL2, CASC15, CACHD1, MZF1, NXF3, PRR32, SMARCA1, MIR1277, SMIM9, IKBKG, G6PD, FAM3A, BCAP31, ABCD1, PNCK, IDH3G, SRPK3, OPN1LW,
PLXNB3, DUSP9, GPC3, MBNL3, MARCHF11, SNORD96B, AMMECR1, CASP5, ELL2, ZFP92, NRK, SERPINA7, SRD5A1P1, GRIA3, FATE1, CETN2, MAGEA3, ACSL4, LOC100131691, THAP4, ATG4B, SNORA56, SNORA36A, MIR664B, PGRMC1,
SLC25A5-AS1, SLC25A5, ZCCHC12, IL13RA1, NKAP, RNF113A, UPF3B, SNORA69, SOWAHD, RPL39, SLC6A8, CCNQ, ZNF385B, TREX2, TEX13A, CXorf66, MIR505, MIR320D2, CNGA2, MAGEA4, MIR452, MAGEA10, MAGEA12, CT45A5, D2HGDH,
NKAPP1, ZBTB33, TMEM255A, DCAF12L1, CENPBD2P, DKC1, LONRF3, F8, MIR766, RHOXF1, UBE2A, STEEP1, NDUFA1, TKTL1, TEX28, FRMD7, ARSB, VMA21, GPR50, MIR4330, LHFPL1, MID2, CHRDL1, AFF2, THOC2,
SH2D1A, MAGEA5P, LOC100533997, EMD, ING5, DTYMK, ATP1B4, ACTRT1, KLHL13, GAB3, WDR44, AKAP14, SEPTIN6, NKRF, OPN1MW, OPN1MW2, MIR3978, MED26, GABRE, CSAG1, ARB2A, DCDC2, CT47A10, CT47A4, CT47A3,
CT47A2, CT47A9, CT47A11, CT47A12, CT47A6, CT47A5, CT47B1, GLUD2, CT47A1, CT47A7, CT47A8, HS6ST2, KIAA1210, VBP1, DOCK11, FIRRE, MCTP1
